Transcription factor: TCF3 (transcription factor 3)
Species: Homo sapiens
Database: ChEA3 tissue library, adipose
Content: genes co-expressed with the factor in samples of this tissue

Co-expressed genes (300):
RAVER1, SYDE1, PTBP1, KLHL17, SCRIB, ZNF598, FZR1, U2AF2, ARHGDIA, CTB-50L17.10, TRIM28, NDOR1, MEN1, CARM1, ARHGAP39, INPPL1, ZNF628, PPP6R1, KHSRP, ZNF579, PIP5K1C, AP3D1, CSNK1G2, BCAR1, SNAPC4,
ADAT3, DAPK3, GPSM1, SH3GL1, SLC39A13, SCAMP4, MLLT1, SCAF1, TAF6, VARS1, RABEP2, ATP13A1, SCYL1, ARFGAP1, SLC75A1, PLOD3, LLGL1, DBN1, SGTA, PPP5C, SIRT6, HOMER3, ARHGEF18, GNA11, TSC22D4,
INTS1, CANT1, TELO2, SF3A2, NACC1, MYBBP1A, NSMF, CHERP, LMF2, MGAT4B, SOX12, SMPD4, DNAAF5, SSBP4, NELFB, EVI5L, LRP10, TGFB1I1, CORO1B, FAAP100, LRWD1, MYPOP, PLCB3, CAPN1, DVL1,
UBALD1, PLXNB2, ZNF668, ZDHHC8, CCDC102A, CACTIN, CHMP1A, IRAK1, MOGS, UBE2J2, DGCR2, ZYX, TEKTIP1, PRKCSH, SDF4, ATP13A2, PAK4, ZNF865, AXIN1, RNH1, NECTIN2, CDC42EP1, WIZ, FKRP, AJM1,
GMEB2, ABHD16B, RBM42, AKT1S1, BTBD2, ERCC2, CAD, MED25, RABL6, LRFN4, UPF1, COLGALT1, GATAD2A, POFUT2, HSPBP1, VAV2, IRF2BP1, TRMT61A, MIB2, MBOAT7, TMEM250, PLXNA3, CLCN7, ZNF282, PIGQ,
TBL3, CAPN15, TMEM115, STRN4, RRBP1, RBCK1, PIK3R2, YIPF2, IDUA, ENTREP3, RAB11FIP3, PPP1R37, RAI1, MICALL2, NOC4L, SPRN, PDLIM7, EIF4G1, PUF60, RBM10, CAVIN3, EMD, ZNF408, MTSS2, CTDP1,
EVA1B, NAB2, HGS, MAP2K2, GNB2, COMT, TM9SF1, MEX3D, SPATA2, PRR22, POLD1, SEPTIN9, RANBP3, ACTN1, NCDN, DOHH, CPLANE2, KLF16, AP2A1, FSCN1, MPG, TRAF7, GALK1, TMEM240, SLC4A2,
REEP4, PELP1, NAT14, DHX37, PDLIM4, DDA1, P4HB, CHPF2, MBD3, SERPINH1, FBXW9, ZNF512B, EPN1, SPINDOC, UBA1, PLXNA1, GNB3, WDR1, KCTD5, CUEDC1, GPC1, POLRMT, AGRN, DYNC2I2, SLC35A2,
C11orf68, CPTP, TAB1, ZC3H3, LSM14B, TSPAN17, RELL2, ACD, ADAMTS13, GPAA1, RFNG, NRSN2, TTYH3, FAM53A, PCNX3, ZNF319, ERF, TMUB1, WDR5, DHX34, MAP1S, LOXL1, ZFPM1, CBX4, GTF2F1,
KRABD3, MAN1B1, SPATC1L, CACNB3, ZBTB12, MAMSTR, SEC61A1, CDR2L, MRC2, ARHGAP23, SHKBP1, FBRS, RUSC1, C1orf159, PTDSS2, E4F1, RP13-608F4.5, GPR137, CPSF1, PFKL, RHBDF1, ARSA, ARF1, OSBPL5, RPUSD1,
CHTF18, LEMD2, LRRC45, SEPTIN5, NIBAN2, RAB34, FLII, ATG4B, FAM234A, LMAN2, VASN, TOLLIP, CKAP4, MAGED1, THOP1, PFN1, AC112497.1, RANGAP1, ZNF768, HM13, ZNF213, SLC52A2, DMWD, SH3BP5L, MAP3K10,
CBARP, ATG9A, BMP1, CD276, SRM, PRKAR1B, ZMYND19, RHOT2, RTL8C, IER5L, PHRF1, SZRD1, ELK1, PANK4, TMEM79, NELFA, RELA, TGFB1, TRIM11, KCTD17, RNF126, ACTN4, CTBP1, CNP, FHL3
